ZNF134 (zinc finger protein 134)
Homo sapiens, ChEA3 tissue library, upper GI

Content: genes co-expressed with the factor in samples of this tissue

Co-expressed genes (300):
AC130464.1, RPL23AP61, RP11-512F24.1, RP1-101G11.2, RP4-764D2.1, RP1-303A1.1, RP11-463H24.1, OTUD5, YPEL5P2, PABIR1, ZG16B, XIAP, ADAT3, ANKRD50, NEFH, AC108059.2, PPM1M, RPL17P44, ARSB, RP11-112J1.1, RP11-15J10.8, RPL31P35, NSL1, PEX10, FADS1,
FAM156B, VCPIP1, POU5F1B, TUBB4A, RPL6P7, RPL21P17, RP11-805L22.2, RPS2P52, GP1BB, TFB1M, RAF1, NPIPA1, RP11-51F16.8, COX7B2, UTP11, RP11-747I9.1, TESK2, SPACA1, SLC13A4, SIGLEC9, FAM114A2, ZNF578, RP3-375P9.2, FAM209A, BTF3P7,
FAM171A2, MRPL44, CTD-2015H6.2, FNDC5, NEU1, TMED11P, MAP1LC3B2, RPL13AP23, COQ3, NPIPA5, SLC25A24, ARMCX2, ATPAF1, JAZF1, RPL23AP59, CTD-2021K4.1, RP11-92K2.2, GLCCI1, VEZT, SRRD, TPT1P5, PKD2, DCAF4, FRMPD3, LDAH,
RPL21P134, RIOX2, RNF32, BEST2, GSKIP, FBXO25, OCRL, TLN2, ERGIC2, MAN1C1, DHX36, C19orf73, MTCO1P15, RIPOR2, NDUFA9P1, SLITRK5, MBD5, ADGRB3, ZMYM6, MTND6P18, STX17, CASP9, ECD, MEI4, RP11-163G10.2,
DISC1, RPL23AP85, HNMT, GOLGA2P5, ZKSCAN7, BMPR2, RNF146, TBC1D19, CTC-484M2.1, PHB1P19, BCLAF1, HABP4, NPIPB4, BAX, ZNF273, RP11-345J13.1, ERO1B, C1QL1, DMXL2, AC009362.2, LIN9, HEG1, BEGAIN, SRBD1, CYGB,
GOLGA8Q, YTHDF2P1, METTL5, RPL13AP20, NCOR1P1, SLC2A10, CTC-329H14.1, ANGPT4, ARHGAP42, NSMCE3, DUSP28, GLUD1P3, PDE8A, TADA2B, TEX10, A1CF, RP11-452G18.2, AMER3, PPP3CB, CMYA5, RPL18AP7, TLE1, SEPSECS, ANKRD20A19P, PCMTD1,
TPCN1, SLC35B3, C2orf76, GOPC, RPL12P36, AL590762.6, GPX8, RP11-84H6.1, CTD-2587H24.1, RPS4XP9, HNRNPCP6, TBC1D20, LGR6, FNBP1P1, ZNF781, SIGLECL1, RPS19P3, CTD-2514C3.1, RNF19A, BEST3, NBPF2P, RP11-254G11.1, OSGEP, C14orf39, ARL5C,
RP11-570G20.1, AC005176.2, MICE, COL23A1, C8orf88, RP11-362F19.2, BCL9, PHTF1, TANC1, MRPS31P5, TENM1, FGF22, LAYN, ZFP91, SCGB2B2, RP11-139K1.2, CABP7, CDH2, TMEM126A, CRYM, RPL22P19, GPR62, PSMA5, PAN2, RUFY2,
MSS51, ARHGEF40, AP000857.2, FLG2, RP11-160H12.3, RHBDL3, RP3-477M7.5, RPL36AP33, CNTNAP5, PPP1R2P4, RPL26P31, RP11-368M16.3, WDR82, LCN15, FAM204A, RP3-432I18.1, JDP2, EDC4, RPL30P15, ZNF75D, RP11-408P14.1, TAF1C, TPRKB, ATP5PBP1, ZNF777,
CCDC25, OR7E129P, ZFP37, HAUS5, SDK2, ST3GAL6, TTC8, TSFM, RP11-275I14.2, ARMC12, GLI2, RAB2A, RPL7P36, PRAMEF19, SETP17, SOX12, RP3-425C14.6, HHIP, NIFKP1, RP11-313M3.1, ADAM3A, GDF5-AS1, OCA2, TRIM60P18, FBLN1,
ZNF417, RP11-432M8.18, COL6A4P2, HSD17B3, CNTN4, ZNF644, CLCC1, GTF2H2, RP11-7F18.1, HACE1, DDX18P1, ZNF181, RPL15, TIMM17B, SLC60A2, GTF2IP20, FAM156A, ST13P21, ASMTL, RP11-506B6.7, CTD-2213F21.1, RCN1P2, EYA4, ZNF227, XPO4,
PYGO1, WIPI2, RABIF, DNM1P34, TTLL3, PCBD2, CCNJL, NSF, FIP1L1, RBMXL1, CLDN16, RLBP1, RBMS3, B3GNT9, RP11-228M15.1, PCDHGA1, CNTN1, CDH12, ATP6V0E1P1, ADRB3, UBE2N, SLC47A1, ADAMTS2, AC016712.2, BCL7A
